GO term: activin receptor activity, type II
Species: Drosophila melanogaster
Database: Gene Ontology annotations
Description: Combining with activin to initiate a change in cell activity; upon ligand binding, binds to and catalyses the phosphorylation of a type I activin receptor.
Identifier: GO:0016362
Synonyms: type II activin receptor activity
Parent terms: is a activin receptor activity
Aspect: molecular function
Evidence codes: IDA direct assay; IMP mutant phenotype

Genes annotated directly (2):
- wit (wishful thinking): enables, IDA (part of activin receptor signaling pathway; has input myo) PMID:16098524
- put (punt): enables, IMP (has input daw; part of activin receptor signaling pathway; has input Actbeta; part of activin receptor signaling pathway) PMID:18820452; IMP (has input daw; part of activin receptor signaling pathway) PMID:19766717; IDA PMID:8415726
